microRNA set: Highly expressed in T lymphocyte
Species: Mus musculus
Database: miEAA, Cellular miRNAome Highly expressed mature

microRNAs (12):
mmu-miR-181a-5p, mmu-miR-26a-5p, mmu-miR-191-5p, mmu-miR-150-5p, mmu-miR-142a-5p, mmu-let-7i-5p, mmu-let-7g-5p, mmu-miR-148a-3p, mmu-miR-21a-5p, mmu-miR-92a-3p, mmu-let-7f-5p, mmu-let-7c-5p
